# steryl-sulfatase activity

Organism: Danio rerio
Source: Gene Ontology annotations
Aspect: molecular function
Evidence codes: IDA direct assay

Catalysis of the reaction: 3-beta-hydroxyandrost-5-en-17-one 3-sulfate + H2O = 3-beta-hydroxyandrost-5-en-17-one + sulfate.

Genes annotated directly (1):
- sts (steroid sulfatase (microsomal), isozyme S): enables, IDA PMID:30118815

Identifier: GO:0004773
Synonyms: steryl-sulphatase activity
Parent terms: is a sulfuric ester hydrolase activity
